Organism: Homo sapiens
Source: Probes & Drugs

Targets (6):
- PTGS1 (prostaglandin-endoperoxide synthase 1): biochemical pActivity 5.64
- VKORC1 (vitamin K epoxide reductase complex subunit 1): inhibitor; biochemical pActivity 6.11; drug target
- ADRA1A (adrenoceptor alpha 1A): cellular pActivity 5.0
- KCNH2 (potassium voltage-gated channel subfamily H member 2): biochemical pActivity 4.75
- NR1I2 (nuclear receptor subfamily 1 group I member 2): biochemical pActivity 5.1
- NR3C1 (nuclear receptor subfamily 3 group C member 1): biochemical pActivity 4.7

Compound: ACENOCOUMAROL
